MP_ABSENT_PHOTORECEPTOR_INNER_SEGMENT
Mus musculus, MSigDB 2026.2.Mm, Mammalian Phenotype Ontology

absence of the photoreceptor region which contains the machinery of the cell (mitochondria, golgi, endoplasmic reticulum, etc) and where opsin molecules are assembled and passed to be part of the outer segment region

Exact source: MP:0008583

Members (5):
Arl6, Clcn7, Crx, Rorb, Tulp1
